Postsubiculum, layer 2
Mus musculus, Enrichr library Allen Brain Atlas

Set type: genes expressed above or below the brain average in a brain structure
Resource: http://www.brain-map.org/

Up-regulated or higher (301):
Abca13 Abcb6 Abcc4 Abraxas1 ACSM2A Adam20 Adam29 Adamts16 Aebp1 Akap3 Alg14 Alkbh4 Alx3 Amhr2 Ankrd53 Antxr1 Apoa5 Arhgap28 Arhgap29 Arsk Astl Atf7 Atp12a Atp7a B3galt2
Bmper Bpifa2 Bpifb2 Bst1 Btla Btnl2 C1qb C2cd4c C5ORF45 C9ORF43 Capn13 Cpb2 Cbr3 Ccin Ccl24 Ccl4 Ccn1 Ccnd3 Ccnyl1 Cd300lf Cd34 Cd93 Cdc25c Cdh1 Cdh20
Cdh7 Cercam Chst9 Clec12a Col12a1 Col23a1 Commd2 Commd8 Cpa4 Creb5 Csf1r Csf2ra CTRB2 Ctsw Cxcl14 CXORF66 Ahrr CYP2F1 Dkk3 Dll4 Dlx4 Dok5 Dsc3 Dsg2 Dut
Dydc1 Edn1 Efemp1 Elf1 Enam Hlf Erbin Ern1 F8 Fabp6 Fam72a Fam98a Fat4 Fbln1 Fbn2 Fbxl5 Fbxl7 Fcer2a Fcgrt Ffar2 Fgd5 Fgr Fn1 Foxd1 Frem2
Gadd45b Gale Gata3 Gdf15 Gli3 Gpr146 Gpr161 Gpr33 Gys2 H1f6 Haus7 Hgd Higd1c HIST2H2BF Hoxd13 Hpx Hrh1 Hsd11b2 Hsd17b6 Icam1 Id2 Ier5 Ifitm3 Igfbp4 Il13ra2
Il18r1 Il1f10 Il20rb Il21 Il36b Il7r Inhbe Iqcf5 Irf1 Itga5 Itgb7 Kcnd1 Khdrbs3 Kif15 Kiss1r Klkb1 Krt36 Lcn2 Lct Lgals4 Tgs1 Lipm Lipn Llph LOC102723903
Lrig3 Lrrc19 Lrtm1 Lyg1 Marchf3 Marveld1 Hgf Mettl6 Mrpl1 Ms4a3 Ms4a8a Msr1 Mybl1 Myh4 Myl2 Mylip Myom1 Ndst3 Nedd9 Net1 Neurod6 Nfix Npm3 Nr0b1 Nr0b2
Nr1h3 Nr3c2 Nr4a1 Nrk Nrm Nrp1 Nt5c1b Nt5c2 Ntsr2 Nup160 Opn1sw OR11L1 Or1b1 Id3 Or56a4 Or5ar1 OR8H1 Or9a2 Osmr P2rx1 Paox Papln Parp12 Parvg Pawr
Pcdha9 Pde3b Pdlim1 Pfas Pgm2 Pilrb1 Pkhd1l1 Plpp7 Ccn3 Plxna3 Pnmt Pole Polr2c Pou4f2 Ppara Prrg4 Prss38 Ptges3l Rag1 Rai14 Rbl1 Rbm18 Rdm1 Rell1 Rem1
Rgn Rhbg Rhcg Ripk4 Rln3 Rnf111 Rxfp1 Rxrg S100g SAA2-SAA4 Satb1 Satb2 Sephs1 Serpinb12 Sinhcaf Six5 Six6 Slamf1 Slamf6 Slc14a2 Slc15a1 Slc16a12 Slc17a3 Slc17a4 Slc22a6
Slc22a8 Slc24a1 Slc25a47 Slc26a1 Slc39a11 Slc6a12 SLCO1A2 Smoc1 Spib Stab1 Stc2 Ston1 Sumo3 Sun5 Taar9 Tdrd1 Tekt5 Tesmin Thbd Tle4 Tmem160 Tmem185b Tmem221 Tmem236 Tmem240
Tmem44 Tmem82 Tmod4 Tnfrsf13c Tnfrsf14 Tnfsf15 Tox Trhde Trib2 Trmt9b Tspo2 Ube2w Upf3b Usp36 Vezf1 Vsig2 Wnt10a Wnt5b Xrcc3 Zbtb16 Zfp64 Zfp74 Zkscan17 ZNF558 Znrf4
Zscan10

Down-regulated or lower (300):
Rfxank, Trim24, Pigf, Fosl1, Garin5a, Tjp3, C16ORF54, Hebp2, Haus4, Cdr2, TNFRSF10A, Tmem186, Hacd4, Bcl2, Trip11, Odf2l, Pdk4, Zfp608, Adhfe1, Musk, Rpp30, Sox5, Prkca, Fam81b, Jkamp,
Nudt1, Rala, Capn5, Usp8, Gtf2h2, Mreg, Timm23, Tbc1d10c, Card9, Pkd2l2, Fmnl3, Nit2, Siglece, Tfpi, Mbip, Spryd4, Top3b, Plg, Lgals8, Fggy, Peg10, Kti12, Timcc, Dydc2, Zfp462,
Ubl4a, Hpcal1, Ccndbp1, Zfp598, Iscu, Tpp2, Agfg2, Slc38a10, Glo1, Mgarp, Gatad1, Caprin1, Mrpl19, Galnt2, Mrpl13, C2ORF68, Eif3f, Kdm5d, Ift52, Gnb3, Ascc2, Arrdc2, Cd5l, Fut4, Enox2,
Tonsl, Tgif1, Dnaja4, Mpnd, Noc3l, Rps6ka6, C2ORF42, Asb7, Rhbdf2, Gtf2ird1, Tbcd, Apol6, Exog, Bpnt2, Sgo2a, Rpp21, Pla2g6, Prrc2c, Tcf15, Pak1ip1, Itgb1bp1, Krtcap2, Arl10, Cdh4, Adamtsl2,
Apc2, Ublcp1, Emilin3, Mrpl54, Cxcl3, B3gat3, Dennd2c, Tmed3, Eif2b3, Spata7, Lin9, Rhov, Elp3, Tmcc2, Nat10, C4ORF33, Kcng2, Zc3h8, Cep120, Phox2a, Lgr5, Slc5a3, Lrrc27, Mesd, Mrps28,
Golgb1, Agrn, Cacng4, Mttp, Drc10, Idh2, C1ql4, Lmcd1, Zbtb7c, Rc3h1, Pgrmc2, Fat1, Lsm2, Marco, Klhl29, Rassf6, Srd5a3, Cyb561d2, Med19, Radil, Ube2t, Lmx1b, Srbd1, P2ry13, Klk6,
Gimap4, Akr1b10, Ankrd6, Zfp503, Sync, Tspan11, Xirp2, Fastkd2, Ldhd, Dnajb4, Abhd4, Mia2, Insl5, Txndc5, Tbrg4, Hmga1, Bbox1, Dhrs13, Wee2, Ddx47, Rassf2, Loxl3, Ufsp1, Grhl2, Mrps22,
Hlx, Cxcl10, Ube2o, Gkap1, TAS2R16, Cbln4, Morc3, Cnga2, Myc, Sfrp2, Aurkb, Vps11, Dct, Creb3l1, Grem1, Arpc2, Eppk1, Tbxas1, Capza1, Scrib, Atp11a, Pappa2, Dmbt1, Zfand2a, Gtf3c5,
Spn, Myh10, Ndufaf1, Nucb1, Cdkl1, Dennd1b, Endou, Stk10, Mif, Plekhm3, Abcc6, Adamts5, Ears2, Qtgal, Utp18, Zfp219, Vav1, Snx8, Prkdc, Rtl5, Haus8, Gpr107, Mmp7, Tyw3, Use1,
Fabp5, Col2a1, Ehd2, Fhad1, Vsig8, C17ORF80, Phb1, Tafa5, Zfp521, Tkt, Unc5cl, Skic3, Etfdh, Gys1, Crybg2, Kpna2, Msx2, Riox2, Galnt1, Tmpo, Spef1, Bbs7, Atg9b, Sc5d, Gas2l1,
Ap4m1, Haus2, Stx17, Dnajb7, Elof1, Plk3, Ostc, C14ORF166, NAT6, Evx1, Zdhhc22, Gtf3c6, Birc5, Slc17a2, Rimkla, Ech1, Hlcs, Nhs, Lsm3, Col15a1, Fam20c, Zmpste24, Riok1, SULT1C3, Ubfd1,
Lsm10, Nfatc1, Mmp15, Tas2r138, LGALS9B, Nrbp1, Rbp7, Nhlh2, Slc38a7, C1ORF85, Cntln, Scamp3, Dram1, Isoc1, Ythdc1, Fbxl4, Traf5, Apbb2, Slc25a25, Dach2, Nme2, Kif3a, Tada2b, Cul4b, Fads3
